Gene list: synaptic vesicle transport (GO:0048489)
Species: Caenorhabditis elegans
Database: WormEnrichr library Coexpression Predicted GO Biological Process 2018
Set type: genes predicted for the term from their co-expression with genes already linked to it

Genes (200):
pde-1 ncx-4 unc-16 cho-1 dop-5 glr-5 rbc-1 gnrr-4 unc-43 kin-29 rpm-1 tbc-16 grk-2 tom-1 twk-7 kcc-2 gpcp-1 npr-18 ubc-17 gpa-7 dop-6 vab-10 gcy-22 egl-8 plc-1
F21D12.3 ida-1 nca-2 clip-1 jnk-1 sma-9 trp-2 ten-1 unc-33 magi-1 unc-79 dep-1 egl-2 unc-104 exc-7 tpa-1 pde-4 ptl-1 unc-7 daf-5 zfh-2 flp-1 atgp-1 hif-1 cdka-1
kpc-1 fmi-1 rig-6 lgc-58 unc-70 cmk-1 apa-2 abts-3 cca-1 lin-2 lad-2 M03C11.1 unc-9 sulp-1 dyn-1 slo-1 unc-80 bug-1 dlk-1 unc-18 lgc-31 mca-3 cdk-14 slo-2 lrp-2
gar-2 unc-41 mgl-2 lron-14 tag-180 zag-1 ccb-1 glc-3 tbc-17 pde-6 cfi-1 frm-3 mapk-15 zoo-1 glr-1 pag-3 tmc-1 jph-1 ckk-1 dys-1 unc-25 ckr-2 rimb-1 acy-2 par-1
lin-14 npr-16 sbt-1 cab-1 jac-1 dop-2 unc-77 marc-5 ceh-24 rbf-1 lgc-39 tax-6 unc-44 egl-19 rab-3 pac-1 tyra-3 F10E7.9 B0198.3 lgc-46 tbc-8 kin-2 pde-3 unc-36 unc-58
amt-3 dkf-2 sad-1 unc-49 egl-10 olrn-1 dop-1 eat-4 syg-1 dgk-1 tub-2 gbb-2 twk-17 daf-37 unc-2 cccp-1 unc-53 scd-2 nlp-14 unc-32 kcnl-2 che-3 nsf-1 pdfr-1 acr-5
cal-4 trk-1 unc-64 lin-59 camt-1 syd-1 snn-1 cpna-5 zfp-1 klc-2 aex-3 acy-1 mec-1 madd-2 unc-13 hda-4 K11H12.9 cha-1 F54C9.7 unc-26 plx-2 mgl-3 pkc-1 gar-1 unc-73
che-12 gbb-1 spc-1 unc-31 rga-6 ptp-3 unc-10 unc-103 npr-3 egl-21 snt-3 daf-4 ser-3 unc-14 stn-1 shn-1 qui-1 lgc-56 madd-4 kin-1 sol-1 unc-68 feh-1 snt-4 twk-39
